GO0006541 glutamine metabolic process
Homo sapiens, miEAA, miRWalk GO mature

microRNAs (56):
hsa-let-7b-5p, hsa-let-7e-5p, hsa-miR-1-3p, hsa-miR-101-3p, hsa-miR-10a-5p, hsa-miR-10b-5p, hsa-miR-122-5p, hsa-miR-124-3p, hsa-miR-125a-3p, hsa-miR-125b-5p, hsa-miR-1260b, hsa-miR-128-3p, hsa-miR-148b-3p, hsa-miR-149-5p, hsa-miR-155-5p, hsa-miR-15a-5p, hsa-miR-16-5p, hsa-miR-17-5p, hsa-miR-183-5p, hsa-miR-186-5p, hsa-miR-18a-3p, hsa-miR-192-5p, hsa-miR-195-5p, hsa-miR-197-3p, hsa-miR-199a-3p,
hsa-miR-199a-5p, hsa-miR-19a-3p, hsa-miR-212-3p, hsa-miR-215-5p, hsa-miR-23a-3p, hsa-miR-24-3p, hsa-miR-26b-5p, hsa-miR-27a-3p, hsa-miR-301a-3p, hsa-miR-30b-5p, hsa-miR-30c-5p, hsa-miR-32-5p, hsa-miR-3200-3p, hsa-miR-320a-3p, hsa-miR-324-5p, hsa-miR-330-5p, hsa-miR-331-3p, hsa-miR-335-5p, hsa-miR-34a-5p, hsa-miR-425-3p, hsa-miR-425-5p, hsa-miR-455-3p, hsa-miR-484, hsa-miR-505-5p, hsa-miR-590-3p,
hsa-miR-615-3p, hsa-miR-802, hsa-miR-92a-3p, hsa-miR-92b-3p, hsa-miR-93-5p, hsa-miR-98-5p
